Organism: Mus musculus
Source: Gene Ontology annotations
Aspect: biological process
Evidence codes: IDA direct assay; IEA electronic annotation; IMP mutant phenotype; ISO sequence orthology

Genes annotated directly (10):
- Pitx2 (paired-like homeodomain transcription factor 2): acts upstream of or within, IDA PMID:16958127
- Igf1 (insulin-like growth factor 1): acts upstream of or within, IMP PMID:21406500
- Csf1r (colony stimulating factor 1 receptor): involved in, ISO
- Ppard (peroxisome proliferator activator receptor delta): involved in, IMP PMID:22040534
- Kcna5 (potassium voltage-gated channel, shaker-related subfamily, member 5): involved in, ISO; IEA
- Paxbp1 (PAX3 and PAX7 binding protein 1): acts upstream of or within, IMP PMID:22862948
- Pax7 (paired box 7): acts upstream of or within, IMP PMID:22862948
- Snhg15 (small nucleolar RNA host gene 15): acts upstream of or within, IDA PMID:32483152; IMP PMID:32483152
- Sox15 (SRY (sex determining region Y)-box 15): involved in, IMP PMID:17363903
- Megf10 (multiple EGF-like-domains 10): involved in, IMP PMID:31267131; IEA; ISO

Further genes annotated to more specific terms (3):
Gata6 Meis2 Atf2

GO term: positive regulation of myoblast proliferation
Any process that activates or increases the frequency, rate or extent of myoblast proliferation.
Identifier: GO:2000288
Parent terms: is a positive regulation of cell population proliferation; is a regulation of myoblast proliferation
Regulates: positively regulates myoblast proliferation
Child terms with annotated genes: positive regulation of cardiac muscle myoblast proliferation (3)
